Organism: Homo sapiens
Source: ChEA3 tissue library, cervix
Content: genes co-expressed with the factor in samples of this tissue

Co-expressed genes (300):
ZMAT2, SNRNP27, RBMX2, NUDT12, OSCP1, KRCC1, TMA16, ZNF416, COPS8, SMARCE1, ASNSD1, CFDP1, ZNF391, MUL1, HPF1, FIP1L1, NFU1, UBAP1, ADH5, EIF4E2, UBE2R2, ALKBH3, FAM174A, MICU2, BNIP1,
RBM18, ZNF134, HDAC2, YIPF5, LZIC, CLTA, RAB1A, ARMCX5, TFPT, ZNF222, HERC3, DCTD, AC084219.2, WSB2, GALNT13, POLR1D, BATF3, IFTAP, TCEAL8, ZNF223, VAMP3, TTC1, PGBD1, ZNF625-ZNF20, GRPEL1,
RPS6, RNF146, PLRG1, C8orf88, CMC4, KCTD10, BAD, DTD1, BTBD10, SUPT4H1, UTP3, ZFP28, SAYSD1, SPMIP4, UBE2Q1, ITGB1BP1, POLE3, FIG4, RP11-305M3.2, TPT1, SPRYD7, SERINC4, TCEAL4, SNN, STX8,
MKKS, HNRNPCP1, AVEN, RPL19P11, TOMM22, BRCC3, CANT1, PCNP, BTF3L4P2, CWC27, ZBED8L, ARF4, SEC24D, AP3S1, KCTD8, MRPL27, PHF5A, PKIA, TMEM242, SH3BGR, RPL11, LYAR, ZNF474, LRRCC1, PAF1,
MRPS22, CFH, RWDD1, RP11-432B6.3, PCDHB10, DNAL4, RAB32, ARPC1A, RAB7A, TMEM230, APEX1, MAP10, SH3GLB1, BRK1, UBXN1, MFAP1, HDDC2, BUD13, MARCKSL1, IMPACT, RTL8B, TMEM121B, CCDC126, TCEAL9, RP5-1056L3.3,
LGALS1, GOLGA5, ENOPH1, NDUFAF2, ACYP1, SRP72, PDCL, IGSF11, ARFIP1, BBS7, EEF1AKMT1, UBE2J1, PDCD6IPP1, FAM32A, MAGOH, HNRNPA0, PBX3, GTF2F1, PAQR8, LSM1, COMMD8, GOLGA7, CHAMP1, YKT6, PIP4K2A,
CCDC92, ECHDC1, CAPZB, JHY, ZMYND11, ABHD13, ZNF815P, DNAJB5, CHMP4B, PPP2CB, BPGM, SUMO3, SCOC, FBXO8, NOAZFP, ELAC1, B3GALNT1, SLC35D2, DZIP1, PCDHGB1, MTMR6, BLOC1S2, LYRM1, BUD31, TRAM1L1,
RRAGC, POLR3GL, RAP2A, RRAGA, VPS33A, ALKBH1, PCDHGA1, HEBP2, CREB3, BTF3, SIRAL1, RIDA, VPS26B, ZCRB1, YME1L1, VTI1B, RP11-111F5.2, BFSP1, TXNL1, MRPL45, ELOVL4, STRAP, CCM2, TPM4, CCNI,
RPS11, KHDRBS3, RB1, PCDHGA7, GAR1, GSTO1, ZC2HC1A, UBE2F, MYZAP, ISCA1P1, EEF1A1P8, MRPL44, AC009950.1, ZSCAN21, MRFAP1, SMAD4, ZKSCAN4, RNF113A, COG6, TRPC1, SH3RF1, ANXA5, LEO1, LCA5, TSPYL5,
CD1A, NDUFB4, NECTIN3, DCTN3, LSM2, FABP4, NEDD8, SCP2, ING2, VPS72, DSTN, CCNK, RBM8A, MEAF6, PDZD11, ACADL, TAF7L, SGCB, MMUT, CFAP184, ZC3H13, BANK1, MRPL22, METTL9, SUCLA2,
TOMM5, AIDA, SGCE, RALB, AIP, YAE1, IFIT5, MRFAP1L1, GNAI1, RPS14, MOCS2, AMIGO2, GMPR2, G3BP2, CH17-140K24.5, ZNF616, PHYH, TIPRL, NXT1, SNAI2, TRIM21, HMGB3, ZNF606, RTF2, DCBLD1,
CRYZ, SNAPIN, GNPDA1, PEF1, MRPL21, AOC1, CALM3, NRIP3, ZNF112, PABPC4L, CTD-2015H6.2, GNB1, CDR2, PPP1R11, SRPK2, REG4, SPOCK3, C18ORF21, SNX7, NDUFAF4, UBE2E3, SLC66A1LP, DCTN2, UBE2H, TINF2

Transcription factor: ZNF155 (zinc finger protein 155)
